Factor: TRPS1 (transcriptional repressor GATA binding 1) (part 4 of 14)
Species: Homo sapiens
Database: GTRD 20.06
Method: at least one ChIP-seq meta-cluster of the factor in the promoter, -1000 to +100 bp from the transcription start site

Bound genes, continued:
DSP, DSP-AS1, DST, DSTN, DSTNP2, DSTNP3, DSTYK, DTD1, DTD2, DTL, DTNA, DTNB, DTNBP1, DTWD1, DTWD1P1, DTWD2, DTX1, DTX2, DTX2P1-UPK3BP1-PMS2P11, DTX3, DTX3L, DTX4, DTYMK, DUBR, DUOX1,
DUOX2, DUOXA1, DUOXA2, DUS1L, DUS2, DUS3L, DUS4L, DUSP1, DUSP10, DUSP11, DUSP12, DUSP12P1, DUSP13B, DUSP14, DUSP15, DUSP16, DUSP18, DUSP19, DUSP2, DUSP21, DUSP22, DUSP23, DUSP26, DUSP28, DUSP29,
DUSP3, DUSP4, DUSP5, DUSP6, DUSP7, DUSP8, DUSP9, DUT, DUT-AS1, DUTP4, DUTP6, DUTP7, DUX4L18, DUX4L26, DUX4L27, DUX4L33, DUX4L45, DUX4L47, DVL1, DVL2, DVL3, DXO, DYDC1, DYDC2, DYM,
DYM-AS1, DYNC1H1, DYNC1I1, DYNC1I2, DYNC1LI1, DYNC1LI2, DYNC1LI2-DT, DYNC2H1, DYNC2I1, DYNC2I2, DYNC2LI1, DYNLL1, DYNLL2, DYNLL2-DT, DYNLRB1, DYNLRB2, DYNLT1, DYNLT2, DYNLT2B, DYNLT3, DYNLT4, DYNLT5, DYRK1A, DYRK1B, DYRK2,
DYRK3, DYRK3-AS1, DYRK4, DYSF, DZANK1, DZIP1, DZIP1L, DZIP3, E2F1, E2F2, E2F3, E2F3-IT1, E2F4, E2F5, E2F6, E2F7, E2F8, E4F1, EAF1, EAF2, EAPP, EARS2, EBAG9, EBF1, EBF2,
EBF3, EBF4, EBI3, EBLN3P, EBNA1BP2, EBP, EBPL, ECD, ECE1, ECE2, ECEL1, ECEL1P2, ECH1, ECHDC1, ECHDC2, ECHDC3, ECHS1, ECI1, ECI1-AS1, ECI2, ECI2-DT, ECM1, ECM1P1, ECM2, ECPAS,
ECRG4, ECSCR, ECSIT, ECT2, ECT2L, EDA, EDAR, EDARADD, EDC3, EDC4, EDDM13, EDDM3A, EDEM1, EDEM2, EDEM3, EDF1, EDIL3, EDIL3-DT, EDN1, EDN2, EDN3, EDNRA, EDNRB, EDRF1, EDRF1-DT,
EEA1, EED, EEF1A1, EEF1A1P23, EEF1A1P25, EEF1A1P26, EEF1A1P4, EEF1A1P45, EEF1A1P47, EEF1A2, EEF1AKMT1, EEF1AKMT2, EEF1AKMT3, EEF1B2, EEF1B2P3, EEF1B2P5, EEF1B2P7, EEF1B2P8, EEF1D, EEF1DP2, EEF1DP5, EEF1E1, EEF1G, EEF1GP3, EEF1GP6,
EEF2, EEF2K, EEF2KMT, EEFSEC, EEIG1, EEIG2, EEPD1, EFCAB10, EFCAB10-AS1, EFCAB11, EFCAB12, EFCAB13, EFCAB14, EFCAB14-AS1, EFCAB3, EFCAB5, EFCAB6, EFCAB6-DT, EFCAB7, EFCAB8, EFCAB9, EFCC1, EFEMP1, EFEMP2, EFHB,
EFHC1, EFHC2, EFHD1, EFHD2, EFL1, EFNA1, EFNA2, EFNA3, EFNA4, EFNA4-EFNA3, EFNA5, EFNB1, EFNB2, EFNB3, EFR3A, EFR3B, EFS, EFTUD2, EGF, EGFL6, EGFL7, EGFL8, EGFLAM, EGFLAM-AS4, EGFLAM-AS5,
EGFR, EGILA, EGLN1, EGLN2, EGLN3, EGOT, EGR1, EGR2, EGR3, EGR4, EHBP1, EHBP1-AS1, EHBP1L1, EHD1, EHD2, EHD3, EHD4, EHD4-AS1, EHF, EHHADH, EHMT1, EHMT2, EHMT2-AS1, EI24, EI24P1,
EI24P6, EID1, EID2, EID2B, EID3, EIF1, EIF1AD, EIF1AX, EIF1AXP2, EIF1B, EIF1P5, EIF2A, EIF2AK1, EIF2AK1P1, EIF2AK2, EIF2AK3, EIF2AK3-DT, EIF2AK4, EIF2AP3, EIF2B1, EIF2B2, EIF2B3, EIF2B4, EIF2B5, EIF2D,
EIF2S1, EIF2S2, EIF2S3, EIF2S3B, EIF2S3P1, EIF3A, EIF3B, EIF3D, EIF3E, EIF3EP4, EIF3F, EIF3FP2, EIF3FP3, EIF3G, EIF3H, EIF3I, EIF3J, EIF3J-DT, EIF3K, EIF3L, EIF3LP2, EIF3M, EIF4A1, EIF4A1P10, EIF4A1P12,
EIF4A2, EIF4A2P5, EIF4A3, EIF4B, EIF4BP2, EIF4BP3, EIF4E, EIF4E1B, EIF4E2, EIF4E3, EIF4EBP1, EIF4EBP2, EIF4EBP3, EIF4ENIF1, EIF4G1, EIF4G2, EIF4G3, EIF4H, EIF5, EIF5A, EIF5A2, EIF5AL1, EIF5AP2, EIF5B, EIF6,
EIPR1, ELAC1, ELAC2, ELANE, ELAPOR1, ELAPOR2, ELAVL1, ELAVL2, ELAVL3, ELAVL4, ELF1, ELF2, ELF3, ELF4, ELF5, ELFN1, ELFN1-AS1, ELFN2, ELK1, ELK1P1, ELK2AP, ELK3, ELK4, ELL, ELL2,
ELL3, ELMO1, ELMO2, ELMO3, ELMOD1, ELMOD2, ELMOD3, ELN, ELN-AS1, ELOA, ELOA-AS1, ELOA2, ELOB, ELOBP1, ELOBP2, ELOBP4, ELOC, ELOF1, ELOVL1, ELOVL2, ELOVL2-AS1, ELOVL3, ELOVL4, ELOVL5, ELOVL6,
ELOVL7, ELP1, ELP2, ELP3, ELP4, ELP5, ELP6, ELSPBP1, EMB, EMBP1, EMC1, EMC1-AS1, EMC10, EMC2, EMC3, EMC4, EMC6, EMC7, EMC8, EMC9, EMCN, EMD, EME1, EME2, EMG1,
EMG1-1, EMID1, EMILIN1, EMILIN2, EMILIN3, EML1, EML2, EML2-AS1, EML3, EML4, EML5, EML6, EMP1, EMP2, EMP3, EMSY, EMSY-DT, EMX1, EMX2, EMX2OS, EN1, EN2, EN2-DT, ENAH, ENC1,
ENDOD1, ENDOG, ENDOU, ENDOV, ENG, ENGASE, ENHO, ENKD1, ENKUR, ENO1, ENO1-AS1, ENO1P1, ENO2, ENO3, ENO4, ENOPH1, ENOSF1, ENOX1, ENOX2, ENPEP, ENPP1, ENPP2, ENPP3, ENPP4, ENPP5,
ENPP6, ENPP7, ENPP7P10, ENPP7P14, ENPP7P4, ENPP7P7, ENSA, ENSG00000004866, ENSG00000063587, ENSG00000064489, ENSG00000073905, ENSG00000093100, ENSG00000100101, ENSG00000103200, ENSG00000103472, ENSG00000103832, ENSG00000105694, ENSG00000105793, ENSG00000105889, ENSG00000105988, ENSG00000106540, ENSG00000108442, ENSG00000108516, ENSG00000111671, ENSG00000111780,
ENSG00000111850, ENSG00000112541, ENSG00000115239, ENSG00000116652, ENSG00000116957, ENSG00000118976, ENSG00000119660, ENSG00000119812, ENSG00000120341, ENSG00000120709, ENSG00000122043, ENSG00000122872, ENSG00000123009, ENSG00000124097, ENSG00000124224, ENSG00000124593, ENSG00000125514, ENSG00000125695, ENSG00000126861, ENSG00000128438, ENSG00000128692, ENSG00000130703, ENSG00000131152, ENSG00000131885, ENSG00000132204,
ENSG00000133475, ENSG00000133808, ENSG00000133961, ENSG00000137843, ENSG00000139323, ENSG00000139656, ENSG00000140650, ENSG00000141028, ENSG00000141858, ENSG00000141979, ENSG00000142539, ENSG00000144158, ENSG00000144455, ENSG00000144785, ENSG00000145075, ENSG00000145391, ENSG00000145835, ENSG00000145979, ENSG00000146147, ENSG00000146521, ENSG00000148362, ENSG00000149557, ENSG00000150076, ENSG00000151067, ENSG00000151327,
ENSG00000151611, ENSG00000152926, ENSG00000154874, ENSG00000156273, ENSG00000157306, ENSG00000158169, ENSG00000158482, ENSG00000158747, ENSG00000159216, ENSG00000159239, ENSG00000159247, ENSG00000159712, ENSG00000162685, ENSG00000162840, ENSG00000163156, ENSG00000163602, ENSG00000164053, ENSG00000164393, ENSG00000164616, ENSG00000165121, ENSG00000166104, ENSG00000166272, ENSG00000166848, ENSG00000167459, ENSG00000167774,
ENSG00000167807, ENSG00000168630, ENSG00000168852, ENSG00000169084, ENSG00000169093, ENSG00000169253, ENSG00000170089, ENSG00000170647, ENSG00000170919, ENSG00000171570, ENSG00000171714, ENSG00000172014, ENSG00000172186, ENSG00000172746, ENSG00000172799, ENSG00000172971, ENSG00000172974, ENSG00000173366, ENSG00000174028, ENSG00000174403, ENSG00000174678, ENSG00000174680, ENSG00000174840, ENSG00000174977, ENSG00000175170,
ENSG00000175730, ENSG00000175741, ENSG00000176007, ENSG00000176043, ENSG00000176124, ENSG00000176222, ENSG00000176243, ENSG00000176343, ENSG00000176378, ENSG00000176510, ENSG00000176654, ENSG00000176659, ENSG00000176700, ENSG00000176857, ENSG00000176882, ENSG00000176912, ENSG00000176923, ENSG00000176933, ENSG00000176998, ENSG00000177173, ENSG00000177197, ENSG00000177261, ENSG00000177337, ENSG00000177418, ENSG00000177447,
ENSG00000177738, ENSG00000177770, ENSG00000177776, ENSG00000177822, ENSG00000177855, ENSG00000178081, ENSG00000178082, ENSG00000178130, ENSG00000178146, ENSG00000178457, ENSG00000178458, ENSG00000178631, ENSG00000178636, ENSG00000178660, ENSG00000178836, ENSG00000178882, ENSG00000179031, ENSG00000179038, ENSG00000179082, ENSG00000179101, ENSG00000179141, ENSG00000179277, ENSG00000179342, ENSG00000179362, ENSG00000179967,
ENSG00000180015, ENSG00000180071, ENSG00000180105, ENSG00000180150, ENSG00000180221, ENSG00000180385, ENSG00000180389, ENSG00000180581, ENSG00000180610, ENSG00000180663, ENSG00000180867, ENSG00000181101, ENSG00000181135, ENSG00000181222, ENSG00000181227, ENSG00000181355, ENSG00000181511, ENSG00000181741, ENSG00000181819, ENSG00000181977, ENSG00000182057, ENSG00000182109, ENSG00000182230, ENSG00000182257, ENSG00000182347,
ENSG00000182351, ENSG00000182621, ENSG00000182625, ENSG00000182814, ENSG00000182912, ENSG00000182921, ENSG00000183148, ENSG00000183239, ENSG00000183308, ENSG00000183514, ENSG00000183586, ENSG00000183674, ENSG00000183688, ENSG00000183929, ENSG00000184012, ENSG00000184068, ENSG00000184220, ENSG00000184303, ENSG00000184414, ENSG00000184523, ENSG00000184612, ENSG00000184844, ENSG00000185031, ENSG00000185041, ENSG00000185074,
ENSG00000185087, ENSG00000185168, ENSG00000185221, ENSG00000185390, ENSG00000185607, ENSG00000185638, ENSG00000185641, ENSG00000185960, ENSG00000186047, ENSG00000186076, ENSG00000186152, ENSG00000186184, ENSG00000186301, ENSG00000186369, ENSG00000186448, ENSG00000186493, ENSG00000186543, ENSG00000186704, ENSG00000186743, ENSG00000186854, ENSG00000187172, ENSG00000187534, ENSG00000187536, ENSG00000187695, ENSG00000187870,
ENSG00000187988, ENSG00000188002, ENSG00000188086, ENSG00000188185, ENSG00000188223, ENSG00000188280, ENSG00000188365, ENSG00000188459, ENSG00000188460, ENSG00000188477, ENSG00000188646, ENSG00000188707, ENSG00000188801, ENSG00000188850, ENSG00000188985, ENSG00000189089, ENSG00000189348, ENSG00000196085, ENSG00000196096, ENSG00000196114, ENSG00000196205, ENSG00000196295, ENSG00000196301, ENSG00000196433, ENSG00000196564,
ENSG00000196593, ENSG00000196605, ENSG00000196741, ENSG00000196826, ENSG00000196951, ENSG00000197099, ENSG00000197182, ENSG00000197214, ENSG00000197445, ENSG00000197536, ENSG00000197582, ENSG00000197670, ENSG00000197692, ENSG00000197744, ENSG00000197815, ENSG00000197912, ENSG00000197943, ENSG00000197991, ENSG00000198106, ENSG00000198134, ENSG00000198211, ENSG00000198454, ENSG00000198526, ENSG00000198788, ENSG00000198948,
ENSG00000199218, ENSG00000199415, ENSG00000199523, ENSG00000199815, ENSG00000199831, ENSG00000199927, ENSG00000200084, ENSG00000200091, ENSG00000200243, ENSG00000200304, ENSG00000200783, ENSG00000200867, ENSG00000200895, ENSG00000201010, ENSG00000201066, ENSG00000201078, ENSG00000201308, ENSG00000201384, ENSG00000201423, ENSG00000201428, ENSG00000201458, ENSG00000201533, ENSG00000201583, ENSG00000201592, ENSG00000201827,
ENSG00000202099, ENSG00000202249, ENSG00000202260, ENSG00000202360, ENSG00000202415, ENSG00000202512, ENSG00000203307, ENSG00000203321, ENSG00000203362, ENSG00000203363, ENSG00000203387, ENSG00000203397, ENSG00000203414, ENSG00000203435, ENSG00000203441, ENSG00000203497, ENSG00000203498, ENSG00000203546, ENSG00000203647, ENSG00000203706, ENSG00000203709, ENSG00000203761, ENSG00000203804, ENSG00000204003, ENSG00000204011,
ENSG00000204031, ENSG00000204053, ENSG00000204055, ENSG00000204060, ENSG00000204121, ENSG00000204183, ENSG00000204188, ENSG00000204194, ENSG00000204196, ENSG00000204253, ENSG00000204352, ENSG00000204365, ENSG00000204422, ENSG00000204429, ENSG00000204434, ENSG00000204528, ENSG00000204529, ENSG00000204584, ENSG00000204637, ENSG00000204652, ENSG00000204670, ENSG00000204685, ENSG00000204709, ENSG00000204791, ENSG00000204860,
ENSG00000204894, ENSG00000204904, ENSG00000205105, ENSG00000205215, ENSG00000205266, ENSG00000205312, ENSG00000205360, ENSG00000205361, ENSG00000205424, ENSG00000205464, ENSG00000205488, ENSG00000205534, ENSG00000205579, ENSG00000205622, ENSG00000205625, ENSG00000205716, ENSG00000205794, ENSG00000205822, ENSG00000205971, ENSG00000206120, ENSG00000206144, ENSG00000206145, ENSG00000206168, ENSG00000206417, ENSG00000206549,
ENSG00000206828, ENSG00000207922, ENSG00000211513, ENSG00000211643, ENSG00000211808, ENSG00000211829, ENSG00000212127, ENSG00000212371, ENSG00000212541, ENSG00000212555, ENSG00000212572, ENSG00000212717, ENSG00000212743, ENSG00000212769, ENSG00000212789, ENSG00000212978, ENSG00000212994, ENSG00000213014, ENSG00000213018, ENSG00000213025, ENSG00000213028, ENSG00000213032, ENSG00000213036, ENSG00000213050, ENSG00000213060,
ENSG00000213061, ENSG00000213063, ENSG00000213067, ENSG00000213069, ENSG00000213073, ENSG00000213076, ENSG00000213078, ENSG00000213080, ENSG00000213082, ENSG00000213118, ENSG00000213120, ENSG00000213126, ENSG00000213128, ENSG00000213131, ENSG00000213133, ENSG00000213137, ENSG00000213149, ENSG00000213157, ENSG00000213159, ENSG00000213160, ENSG00000213174, ENSG00000213177, ENSG00000213187, ENSG00000213189, ENSG00000213197,
ENSG00000213201, ENSG00000213204, ENSG00000213205, ENSG00000213209, ENSG00000213212, ENSG00000213228, ENSG00000213232, ENSG00000213236, ENSG00000213239, ENSG00000213250, ENSG00000213277, ENSG00000213279, ENSG00000213297, ENSG00000213300, ENSG00000213310, ENSG00000213331, ENSG00000213332, ENSG00000213344, ENSG00000213362, ENSG00000213368, ENSG00000213376, ENSG00000213383, ENSG00000213386, ENSG00000213409, ENSG00000213411,
ENSG00000213430, ENSG00000213434, ENSG00000213438, ENSG00000213440, ENSG00000213452, ENSG00000213453, ENSG00000213483, ENSG00000213489, ENSG00000213509, ENSG00000213513, ENSG00000213514, ENSG00000213522, ENSG00000213526, ENSG00000213539, ENSG00000213540, ENSG00000213549, ENSG00000213560, ENSG00000213561, ENSG00000213569, ENSG00000213594, ENSG00000213601, ENSG00000213604, ENSG00000213612, ENSG00000213630, ENSG00000213642,
ENSG00000213644, ENSG00000213645, ENSG00000213653, ENSG00000213655, ENSG00000213667, ENSG00000213673, ENSG00000213683, ENSG00000213697, ENSG00000213703, ENSG00000213707, ENSG00000213711, ENSG00000213721, ENSG00000213724, ENSG00000213730, ENSG00000213731, ENSG00000213735, ENSG00000213740, ENSG00000213761, ENSG00000213770, ENSG00000213772, ENSG00000213783, ENSG00000213785, ENSG00000213786, ENSG00000213790, ENSG00000213857,
ENSG00000213866, ENSG00000213885, ENSG00000213888, ENSG00000213904, ENSG00000213926, ENSG00000213946, ENSG00000213959, ENSG00000213964, ENSG00000213976, ENSG00000213985, ENSG00000213987, ENSG00000213997, ENSG00000213999, ENSG00000214003, ENSG00000214009, ENSG00000214018, ENSG00000214031, ENSG00000214041, ENSG00000214045, ENSG00000214077, ENSG00000214106, ENSG00000214111, ENSG00000214121, ENSG00000214132, ENSG00000214141,
ENSG00000214145, ENSG00000214189, ENSG00000214190, ENSG00000214200, ENSG00000214210, ENSG00000214265, ENSG00000214269, ENSG00000214289, ENSG00000214297, ENSG00000214301, ENSG00000214322, ENSG00000214330, ENSG00000214347, ENSG00000214369, ENSG00000214405, ENSG00000214428, ENSG00000214433, ENSG00000214439, ENSG00000214455, ENSG00000214460, ENSG00000214465, ENSG00000214525, ENSG00000214533, ENSG00000214534, ENSG00000214546,
ENSG00000214549, ENSG00000214559, ENSG00000214560, ENSG00000214584, ENSG00000214593, ENSG00000214602, ENSG00000214646, ENSG00000214657, ENSG00000214684, ENSG00000214743, ENSG00000214759, ENSG00000214772, ENSG00000214796, ENSG00000214812, ENSG00000214815, ENSG00000214820, ENSG00000214821, ENSG00000214825, ENSG00000214826, ENSG00000214832, ENSG00000214867, ENSG00000214869, ENSG00000214875, ENSG00000214881, ENSG00000214888,
ENSG00000214900, ENSG00000214904, ENSG00000214973, ENSG00000214975, ENSG00000214999, ENSG00000215006, ENSG00000215007, ENSG00000215023, ENSG00000215034, ENSG00000215057, ENSG00000215067, ENSG00000215102, ENSG00000215105, ENSG00000215117, ENSG00000215120, ENSG00000215124, ENSG00000215154, ENSG00000215156, ENSG00000215158, ENSG00000215177, ENSG00000215179, ENSG00000215184, ENSG00000215199, ENSG00000215221, ENSG00000215237,
ENSG00000215263, ENSG00000215270, ENSG00000215283, ENSG00000215288, ENSG00000215297, ENSG00000215311, ENSG00000215317, ENSG00000215319, ENSG00000215326, ENSG00000215349, ENSG00000215353, ENSG00000215368, ENSG00000215369, ENSG00000215388, ENSG00000215398, ENSG00000215440, ENSG00000215447, ENSG00000215448, ENSG00000215452, ENSG00000215464, ENSG00000215467, ENSG00000215477, ENSG00000215478, ENSG00000215483, ENSG00000215486,
ENSG00000215493, ENSG00000215512, ENSG00000215562, ENSG00000215567, ENSG00000215571, ENSG00000215572, ENSG00000215720, ENSG00000215734, ENSG00000215765, ENSG00000215790, ENSG00000215802, ENSG00000215811, ENSG00000215812, ENSG00000215838, ENSG00000215840, ENSG00000215871, ENSG00000215873, ENSG00000215878, ENSG00000215881, ENSG00000215905, ENSG00000215909, ENSG00000216285, ENSG00000216307, ENSG00000216316, ENSG00000216324,
ENSG00000216331, ENSG00000216352, ENSG00000216378, ENSG00000216412, ENSG00000216425, ENSG00000216439, ENSG00000216475, ENSG00000216519, ENSG00000216523, ENSG00000216560, ENSG00000216621, ENSG00000216624, ENSG00000216657, ENSG00000216676, ENSG00000216687, ENSG00000216721, ENSG00000216723, ENSG00000216753, ENSG00000216775, ENSG00000216813, ENSG00000216835, ENSG00000216966, ENSG00000217085, ENSG00000217094, ENSG00000217120,
ENSG00000217135, ENSG00000217159, ENSG00000217178, ENSG00000217268, ENSG00000217314, ENSG00000217372, ENSG00000217408, ENSG00000217416, ENSG00000217488, ENSG00000217566, ENSG00000217585, ENSG00000217612, ENSG00000217624, ENSG00000217643, ENSG00000217653, ENSG00000217686, ENSG00000217746, ENSG00000217783, ENSG00000217801, ENSG00000217805, ENSG00000217824, ENSG00000217825, ENSG00000217835, ENSG00000217862, ENSG00000217950,
ENSG00000218018, ENSG00000218027, ENSG00000218048, ENSG00000218069, ENSG00000218073, ENSG00000218143, ENSG00000218175, ENSG00000218180, ENSG00000218198, ENSG00000218213, ENSG00000218226, ENSG00000218261, ENSG00000218283, ENSG00000218347, ENSG00000218350, ENSG00000218363, ENSG00000218418, ENSG00000218459, ENSG00000218475, ENSG00000218483, ENSG00000218502, ENSG00000218574, ENSG00000218582, ENSG00000218586, ENSG00000218617,
ENSG00000218672, ENSG00000218676, ENSG00000218732, ENSG00000218748, ENSG00000218749, ENSG00000218772, ENSG00000218868, ENSG00000218890, ENSG00000218976, ENSG00000218980, ENSG00000218986, ENSG00000219039, ENSG00000219088, ENSG00000219095, ENSG00000219159, ENSG00000219163, ENSG00000219186, ENSG00000219222, ENSG00000219274, ENSG00000219294, ENSG00000219298, ENSG00000219302, ENSG00000219368, ENSG00000219391, ENSG00000219491,
ENSG00000219507, ENSG00000219529, ENSG00000219532, ENSG00000219565, ENSG00000219575, ENSG00000219666, ENSG00000219681, ENSG00000219682, ENSG00000219700, ENSG00000219702, ENSG00000219790, ENSG00000219807, ENSG00000219881, ENSG00000219891, ENSG00000219926, ENSG00000219928, ENSG00000219986, ENSG00000219993, ENSG00000220125, ENSG00000220131, ENSG00000220154, ENSG00000220157, ENSG00000220267, ENSG00000220347, ENSG00000220370,
ENSG00000220378, ENSG00000220412, ENSG00000220446, ENSG00000220483, ENSG00000220505, ENSG00000220515, ENSG00000220541, ENSG00000220583, ENSG00000220635, ENSG00000220643, ENSG00000220660, ENSG00000220666, ENSG00000220725, ENSG00000220734, ENSG00000220804, ENSG00000220884, ENSG00000220908, ENSG00000220924, ENSG00000220925, ENSG00000220949, ENSG00000220986, ENSG00000221514, ENSG00000221571, ENSG00000221753, ENSG00000221857,
ENSG00000221891, ENSG00000221930, ENSG00000221961, ENSG00000221990, ENSG00000222005, ENSG00000222438, ENSG00000222439, ENSG00000222448, ENSG00000222460, ENSG00000222604, ENSG00000222895, ENSG00000223012, ENSG00000223039, ENSG00000223349, ENSG00000223377, ENSG00000223396, ENSG00000223398, ENSG00000223401, ENSG00000223403, ENSG00000223436, ENSG00000223452, ENSG00000223457, ENSG00000223473, ENSG00000223475, ENSG00000223476,
ENSG00000223478, ENSG00000223485, ENSG00000223488, ENSG00000223495, ENSG00000223503, ENSG00000223505, ENSG00000223508, ENSG00000223509, ENSG00000223511, ENSG00000223513, ENSG00000223519, ENSG00000223538, ENSG00000223539, ENSG00000223546, ENSG00000223559, ENSG00000223586, ENSG00000223595, ENSG00000223599, ENSG00000223612, ENSG00000223625, ENSG00000223635, ENSG00000223646, ENSG00000223650, ENSG00000223653, ENSG00000223657,
ENSG00000223669, ENSG00000223714, ENSG00000223723, ENSG00000223725, ENSG00000223734, ENSG00000223741, ENSG00000223745, ENSG00000223749, ENSG00000223751, ENSG00000223768, ENSG00000223774, ENSG00000223791, ENSG00000223797, ENSG00000223799, ENSG00000223803, ENSG00000223804, ENSG00000223812, ENSG00000223813, ENSG00000223815, ENSG00000223825, ENSG00000223828, ENSG00000223836, ENSG00000223841, ENSG00000223843, ENSG00000223849,
ENSG00000223866, ENSG00000223878, ENSG00000223896, ENSG00000223897, ENSG00000223899, ENSG00000223920, ENSG00000223935, ENSG00000223951, ENSG00000223965, ENSG00000223968, ENSG00000223986, ENSG00000224001, ENSG00000224003, ENSG00000224027, ENSG00000224031, ENSG00000224032, ENSG00000224040, ENSG00000224043, ENSG00000224063, ENSG00000224066, ENSG00000224067, ENSG00000224078, ENSG00000224079, ENSG00000224080, ENSG00000224086,
ENSG00000224087, ENSG00000224093, ENSG00000224094, ENSG00000224097, ENSG00000224100, ENSG00000224110, ENSG00000224121, ENSG00000224126, ENSG00000224128, ENSG00000224129, ENSG00000224136, ENSG00000224155, ENSG00000224157, ENSG00000224167, ENSG00000224172, ENSG00000224187, ENSG00000224224, ENSG00000224237, ENSG00000224238, ENSG00000224252, ENSG00000224260, ENSG00000224273, ENSG00000224277, ENSG00000224307, ENSG00000224309,
ENSG00000224311, ENSG00000224312, ENSG00000224318, ENSG00000224321, ENSG00000224324, ENSG00000224334, ENSG00000224337, ENSG00000224341, ENSG00000224358, ENSG00000224361, ENSG00000224365, ENSG00000224366, ENSG00000224367, ENSG00000224388, ENSG00000224400, ENSG00000224403, ENSG00000224407, ENSG00000224410, ENSG00000224411, ENSG00000224412, ENSG00000224415, ENSG00000224416, ENSG00000224418, ENSG00000224430, ENSG00000224436,
ENSG00000224441, ENSG00000224447, ENSG00000224448, ENSG00000224458, ENSG00000224460, ENSG00000224463, ENSG00000224465, ENSG00000224466, ENSG00000224467, ENSG00000224471, ENSG00000224476, ENSG00000224486, ENSG00000224497, ENSG00000224505, ENSG00000224535, ENSG00000224540, ENSG00000224543, ENSG00000224555, ENSG00000224565, ENSG00000224566, ENSG00000224579, ENSG00000224585, ENSG00000224602, ENSG00000224603, ENSG00000224604,
ENSG00000224614, ENSG00000224616, ENSG00000224620, ENSG00000224629, ENSG00000224637, ENSG00000224647, ENSG00000224653, ENSG00000224656, ENSG00000224662, ENSG00000224669, ENSG00000224671, ENSG00000224672, ENSG00000224677, ENSG00000224679, ENSG00000224680, ENSG00000224689, ENSG00000224711, ENSG00000224713, ENSG00000224725, ENSG00000224727, ENSG00000224728, ENSG00000224730, ENSG00000224732, ENSG00000224751, ENSG00000224758,
ENSG00000224764, ENSG00000224769, ENSG00000224771, ENSG00000224786, ENSG00000224806, ENSG00000224807, ENSG00000224816, ENSG00000224825, ENSG00000224829, ENSG00000224857, ENSG00000224861, ENSG00000224864, ENSG00000224869, ENSG00000224886, ENSG00000224887, ENSG00000224888, ENSG00000224897, ENSG00000224906, ENSG00000224911, ENSG00000224916, ENSG00000224927, ENSG00000224933, ENSG00000224943, ENSG00000224963, ENSG00000224968,
ENSG00000224987, ENSG00000224988, ENSG00000225008, ENSG00000225011, ENSG00000225014, ENSG00000225028, ENSG00000225039, ENSG00000225046, ENSG00000225053, ENSG00000225069, ENSG00000225078, ENSG00000225098, ENSG00000225112, ENSG00000225122, ENSG00000225125, ENSG00000225126, ENSG00000225138, ENSG00000225156, ENSG00000225169, ENSG00000225173, ENSG00000225185, ENSG00000225193, ENSG00000225194, ENSG00000225205, ENSG00000225212,
ENSG00000225216, ENSG00000225221, ENSG00000225234, ENSG00000225236, ENSG00000225238, ENSG00000225240, ENSG00000225259, ENSG00000225264, ENSG00000225275, ENSG00000225282, ENSG00000225293, ENSG00000225302, ENSG00000225329, ENSG00000225336, ENSG00000225356, ENSG00000225358, ENSG00000225365, ENSG00000225386, ENSG00000225392, ENSG00000225398, ENSG00000225400, ENSG00000225401, ENSG00000225402, ENSG00000225407, ENSG00000225413,
ENSG00000225415, ENSG00000225422, ENSG00000225442, ENSG00000225446, ENSG00000225447, ENSG00000225448, ENSG00000225463, ENSG00000225473, ENSG00000225506, ENSG00000225510, ENSG00000225511, ENSG00000225513, ENSG00000225521, ENSG00000225530, ENSG00000225531, ENSG00000225549, ENSG00000225558, ENSG00000225574, ENSG00000225585, ENSG00000225603, ENSG00000225625, ENSG00000225632, ENSG00000225638, ENSG00000225642, ENSG00000225650,
ENSG00000225652, ENSG00000225661, ENSG00000225670, ENSG00000225673, ENSG00000225675, ENSG00000225678, ENSG00000225681, ENSG00000225690, ENSG00000225693, ENSG00000225695, ENSG00000225710, ENSG00000225719, ENSG00000225720, ENSG00000225727, ENSG00000225730, ENSG00000225741, ENSG00000225742, ENSG00000225745, ENSG00000225746, ENSG00000225760, ENSG00000225770, ENSG00000225779, ENSG00000225806, ENSG00000225807, ENSG00000225808,
ENSG00000225813, ENSG00000225832, ENSG00000225839, ENSG00000225850, ENSG00000225857, ENSG00000225864, ENSG00000225869, ENSG00000225870, ENSG00000225871, ENSG00000225880, ENSG00000225885, ENSG00000225900, ENSG00000225905, ENSG00000225906, ENSG00000225914, ENSG00000225938, ENSG00000225940, ENSG00000225947, ENSG00000225949, ENSG00000225957, ENSG00000225969, ENSG00000225975, ENSG00000225976, ENSG00000225978, ENSG00000225979,
ENSG00000225981, ENSG00000225992, ENSG00000226005, ENSG00000226014, ENSG00000226016, ENSG00000226020, ENSG00000226025, ENSG00000226028, ENSG00000226036, ENSG00000226038, ENSG00000226040, ENSG00000226043, ENSG00000226045, ENSG00000226054, ENSG00000226056, ENSG00000226067, ENSG00000226074, ENSG00000226081, ENSG00000226085, ENSG00000226117, ENSG00000226121, ENSG00000226133, ENSG00000226141, ENSG00000226142, ENSG00000226158,
ENSG00000226191, ENSG00000226193, ENSG00000226196, ENSG00000226200, ENSG00000226209, ENSG00000226212, ENSG00000226220, ENSG00000226226, ENSG00000226239, ENSG00000226243, ENSG00000226253, ENSG00000226261, ENSG00000226268, ENSG00000226273, ENSG00000226301, ENSG00000226314, ENSG00000226330, ENSG00000226338, ENSG00000226342, ENSG00000226355, ENSG00000226356, ENSG00000226386, ENSG00000226390, ENSG00000226400, ENSG00000226415,
ENSG00000226419, ENSG00000226425, ENSG00000226427, ENSG00000226432, ENSG00000226435, ENSG00000226445, ENSG00000226455, ENSG00000226465, ENSG00000226472, ENSG00000226478, ENSG00000226499, ENSG00000226507, ENSG00000226509, ENSG00000226510, ENSG00000226520, ENSG00000226523, ENSG00000226543, ENSG00000226549, ENSG00000226553, ENSG00000226557, ENSG00000226558, ENSG00000226564, ENSG00000226570, ENSG00000226580, ENSG00000226592,
ENSG00000226604, ENSG00000226608, ENSG00000226632, ENSG00000226641, ENSG00000226644, ENSG00000226652, ENSG00000226658, ENSG00000226659, ENSG00000226666, ENSG00000226668, ENSG00000226677, ENSG00000226683, ENSG00000226693, ENSG00000226701, ENSG00000226744, ENSG00000226745, ENSG00000226747, ENSG00000226756, ENSG00000226767, ENSG00000226779, ENSG00000226781, ENSG00000226790, ENSG00000226803, ENSG00000226819, ENSG00000226822,
ENSG00000226840, ENSG00000226843, ENSG00000226853, ENSG00000226856, ENSG00000226859, ENSG00000226864, ENSG00000226881, ENSG00000226886, ENSG00000226900, ENSG00000226912, ENSG00000226933, ENSG00000226938, ENSG00000226942, ENSG00000226944, ENSG00000226945, ENSG00000226952, ENSG00000226954, ENSG00000226961, ENSG00000226962, ENSG00000226965, ENSG00000226968, ENSG00000226971, ENSG00000226972, ENSG00000226973, ENSG00000226976,
ENSG00000226977, ENSG00000226981, ENSG00000226986, ENSG00000226987, ENSG00000226989, ENSG00000227008, ENSG00000227009, ENSG00000227014, ENSG00000227018, ENSG00000227028, ENSG00000227034, ENSG00000227036, ENSG00000227038, ENSG00000227054, ENSG00000227072, ENSG00000227077, ENSG00000227080, ENSG00000227087, ENSG00000227097, ENSG00000227110, ENSG00000227113, ENSG00000227123, ENSG00000227133, ENSG00000227141, ENSG00000227154
